Organism: Homo sapiens
Source: Probes & Drugs

Targets (8):
- FTL (ferritin light chain): biochemical pActivity 4.5
- GMNN (geminin DNA replication inhibitor): biochemical pActivity 4.8
- KMT2A (lysine methyltransferase 2A): biochemical pActivity 5.05
- LMNA (lamin A/C): biochemical pActivity 4.85
- MEN1 (menin 1): biochemical pActivity 5.05
- MTOR (mechanistic target of rapamycin kinase): cellular pActivity 4.7
- NPSR1 (neuropeptide S receptor 1): biochemical pActivity 4.9
- PMP22 (peripheral myelin protein 22): biochemical pActivity 4.37

Compound: Naloxonazine dihydrochloride
